Organism: Macaca mulatta
Source: Gene Ontology annotations
Aspect: biological process
Evidence codes: IEA electronic annotation

Genes annotated directly (2):
- H3-4 (H3.4 histone, cluster member): involved in, IEA
- YTHDF2 (YTH N6-methyladenosine RNA binding protein F2): involved in, IEA

GO term: spermatogonial cell division
The mitotic divisions of the primary spermatogonial cell (a primordial male germ cell) to form secondary spermatogonia (primary spermatocytes).
Identifier: GO:0007284
Synonyms: spermatogonium division
Parent terms: is a cell division; part of spermatogenesis
